# ALOX5

Organism: Homo sapiens
Source: miEAA, miRTarBase mature

microRNAs (2):
hsa-miR-125b-5p, hsa-miR-19a-3p
